Compounds and their targets, Probes & Drugs
Organism: Homo sapiens

PD139370: RCOR1 (covalent; biochemical pActivity 5.98); KDM1A (biochemical pActivity 5.98)
PD139209: RCOR1 (covalent; biochemical pActivity 5.99); KDM1A (biochemical pActivity 5.99)
PD139382: RCOR1 (covalent; biochemical pActivity 6.19); KDM1A (biochemical pActivity 6.19)
PD139218: RCOR1 (covalent; biochemical pActivity 6.46); KDM1A (biochemical pActivity 6.46)
PD139379: RCOR1 (covalent; biochemical pActivity 6.58); KDM1A (biochemical pActivity 6.58)
PD139215: RCOR1 (covalent; biochemical pActivity 6.59); KDM1A (biochemical pActivity 6.59)
PD139391: RCOR1 (covalent; biochemical pActivity 6.6); KDM1A (biochemical pActivity 6.6)
PD139212: RCOR1 (covalent; biochemical pActivity 6.61); KDM1A (biochemical pActivity 6.61)
PD139200: RCOR1 (covalent; biochemical pActivity 6.75); KDM1A (biochemical pActivity 6.75)
PD139394: RCOR1 (covalent; biochemical pActivity 6.76); KDM1A (biochemical pActivity 6.76)
PD139388: RCOR1 (covalent; biochemical pActivity 6.8); KDM1A (biochemical pActivity 6.8)
PD139194: RCOR1 (covalent; biochemical pActivity 6.92); KDM1A (biochemical pActivity 6.92)
PD139397: RCOR1 (covalent; biochemical pActivity 7.02); KDM1A (biochemical pActivity 7.02)
PD139367: RCOR1 (covalent; biochemical pActivity 7.33); KDM1A (biochemical pActivity 7.33)
PD139188: RCOR1 (covalent; biochemical pActivity 7.51); KDM1A (biochemical pActivity 7.51)
CARBOPLATIN: RECA (biochemical pActivity 4.52)
PD225813: RECA (biochemical pActivity 5.0); DNAB (biochemical pActivity 4.84); POLB (biochemical pActivity 4.1)
PD230490: RECA (biochemical pActivity 5.38); DNAB (biochemical pActivity 4.8)
CISPLATIN: RECA (biochemical pActivity 5.6)
PD228520: RECA (biochemical pActivity 5.77); DNAB (biochemical pActivity 5.32)
PD233402: RECA (biochemical pActivity 6.8); DNAB (biochemical pActivity 5.44)
LEVULINIC ACID,  3-BENZYLIDENYL-: RECQL (biochemical pActivity 4.4)
CL-183547: RECQL (biochemical pActivity 4.4); AMPC (biochemical pActivity 4.05); RAB9A (biochemical pActivity 5.3)
DOCUSATE: RECQL (biochemical pActivity 4.4); FTL (biochemical pActivity 4.55)
PD218675: RECQL (biochemical pActivity 4.4); GAA (biochemical pActivity 4.4); MCOLN3 (cellular pActivity 5.54)
Azelaoyl PAF: RECQL (biochemical pActivity 4.4); RORC (biochemical pActivity 4.5)
PD242885: RECQL (biochemical pActivity 4.4); SMN1 (biochemical pActivity 5.85)
OBAA: RECQL (biochemical pActivity 4.5); PLA2G1B (biochemical pActivity 7.31); ATG4B (cellular pActivity 5.13)
SENECIONINE: RECQL (biochemical pActivity 4.55)
PD216914: RECQL (biochemical pActivity 4.55)
Adb, benzophenone: RECQL (biochemical pActivity 4.6); FTL (biochemical pActivity 4.35)
Neuromedin N: RECQL (biochemical pActivity 4.7); KMT2A (biochemical pActivity 5.2); MEN1 (biochemical pActivity 5.2)
ETI: RECQL (biochemical pActivity 4.7); TDP1 (biochemical pActivity 4.4)
phenoxyethanol: RECQL (biochemical pActivity 4.9); ALDH1A1 (biochemical pActivity 4.4)
RACEMETYROSINE: RECQL (biochemical pActivity 4.95); NPSR1 (biochemical pActivity 4.6); TH (inhibitor)
WAY-626453: RECQL (biochemical pActivity 5.05)
PD227470: RECQL (biochemical pActivity 5.1)
WAY-343900: RECQL (biochemical pActivity 5.3)
PD232184: RECQL (biochemical pActivity 5.35); ALDH1A1 (biochemical pActivity 4.65); AMPC (biochemical pActivity 6.25)
PD227328: RECQL (biochemical pActivity 5.5); ALDH1A1 (biochemical pActivity 4.6); AMPC (biochemical pActivity 5.85)
